Defensins R-HSA-1461973
Homo sapiens, Enrichr library Reactome 2022

Set type: genes taking part in a curated pathway
Resource: https://reactome.org/download-data

Genes (43):
- DEFB128 (defensin beta 128)
- DEFB126 (defensin beta 126)
- DEFA6 (defensin alpha 6)
- DEFB119 (defensin beta 119)
- DEFB4A (defensin beta 4A)
- DEFB121 (defensin beta 121)
- DEFA4 (defensin alpha 4)
- DEFB134 (defensin beta 134)
- DEFB114 (defensin beta 114)
- DEFB131A (defensin beta 131A)
- TSPAN32 (tetraspanin 32)
- DEFB124 (defensin beta 124)
- DEFB129 (defensin beta 129)
- DEFB136 (defensin beta 136)
- DEFB107A (defensin beta 107A)
- DEFB103A (defensin beta 103A)
- PRSS3 (serine protease 3)
- DEFB105A (defensin beta 105A)
- DEFB116 (defensin beta 116)
- DEFB115 (defensin beta 115)
- DEFB1 (defensin beta 1)
- DEFB132 (defensin beta 132)
- LOC124904439 (endogenous retrovirus group K member 18 Env polyprotein)
- DEFB110 (defensin beta 110)
- DEFB106A (defensin beta 106A)
- TLR2 (toll like receptor 2)
- DEFB112 (defensin beta 112)
- DEFB130B (defensin beta 130B)
- TLR1 (toll like receptor 1)
- DEFB104A (defensin beta 104A)
- CCR2 (C-C motif chemokine receptor 2)
- DEFB113 (defensin beta 113)
- DEFA5 (defensin alpha 5)
- DEFB123 (defensin beta 123)
- CCR6 (C-C motif chemokine receptor 6)
- DEFB130A (defensin beta 130A)
- DEFB118 (defensin beta 118)
- DEFB125 (defensin beta 125)
- CD4 (CD4 molecule)
- DEFB127 (defensin beta 127)
- DEFB109B (defensin beta 109B)
- DEFB135 (defensin beta 135)
- PRSS2 (serine protease 2)
